Organism: Homo sapiens
Source: DGIdb

Targets (6):
- CCL14 (C-C motif chemokine ligand 14): NCI
- CCL22 (C-C motif chemokine ligand 22): NCI
- CXCR4 (C-X-C motif chemokine receptor 4): NCI
- ITGB2 (integrin subunit beta 2): NCI
- PLAU (plasminogen activator, urokinase): NCI
- TGFBR3 (transforming growth factor beta receptor 3): NCI

Compound: RECOMBINANT RANTES
